Factor: CHD4 (chromodomain helicase DNA binding protein 4)
Species: Homo sapiens
Database: ChIP-Atlas target genes
Method: ChIP-seq peaks within 1 kb of the transcription start site, averaged over public experiments; at most 1,000 genes are listed

Genes ranked by mean peak score (1000):
MTRNR2L8 MTRNR2L2 ZNF335 GBA1 GTF2H4 KXD1 AHCY VPS37D UBFD1 EARS2 NLRX1 OSCAR NDUFA3 RGPD2 RGPD1 ZDHHC12 SMARCD2 PIH1D1 NR6A1 RFX1 MRPL45 ALDH16A1 CCDC107 UBE2L3 HEATR3
NUCKS1 PRMT1 CACTIN ARHGEF1 FXN SGSM1 UBE2V2 PAXBP1 CYRIB MLLT1 MTCL2 COASY CLPB TOR1A C19orf25 ATG16L1 DRG2 SLC29A3 SPATA2 CDK12 TRMT1 ZDHHC24 ACTN3 METTL14 RNF24
ZNF638 SORBS1 TBC1D4 EIF3C TKT ADRM1 TERF2 PSMB6 UBE4A HLA-E SRRD HPS4 WDR74 WDR43 EIF3CL SETD1A AARS2 RNF216 ARNT SNX16 GADD45B PSMD9 HPD UIMC1 SIRT5
ZFP36L1 TFB1M EPS15 PAK4 CEP164 KIF16B SLC39A10 PTPRF SPHK2 RPL18 ZBTB3 ZCCHC14 SRXN1 ISOC2 TJP3 SWSAP1 AP3B1 FBXW5 C8G UEVLD STOML2 AP2A2 DDX17 TIPARP LTO1
CLK3 HPS1 MRPL39 SLC25A16 PDCL SMU1 NDUFS7 PIGBOS1 PIGB CDC25B SLC30A6 BRAP ACAD10 PDLIM7 RAC1 ZNF77 SPAG4 UBOX5 FASTKD5 PPP6R1 CABLES2 CPPED1 HNRNPA2B1 MEGF8 ZBTB35
CHST12 CCNT1 TAF1C SYNJ2 CBX3 MED23 PDE4A HPS6 ZMAT2 GPCPD1 MKNK2 PIGO ADGRL1 SRPK1 TENT2 GTF2H5 SH2B1 RABGGTA CCDC22 SMG8 SRCIN1 SPATC1L GLIS2 SMCO4 RIOX1
USP35 KCTD21 TIA1 F2 SIRT4 PAXX OSGIN1 TCTN3 RPL6 KDSR RPS14 CLTA COPS4 UTP25 KIF2C NEURL4 TESK1 STX16 RIN2 DYM ILF2 SLC35B1 RAB2A MRPL35 MVB12A
NPAS4 DYNC2I1 TRIM26 TIMM9 SP2 KIAA0586 ZNF184 FBXL19 LGR6 UBXN4 RAB5C MEGF9 SLC25A20 SLC25A25 NAIF1 LUC7L2 RBM4B NUDT9 MELK GSTA4 SPAG8 RPS29 EFR3A KANSL3 IFT38
STX6 GALNT10 TCIRG1 SCAMP4 ADAT3 NAE1 ENGASE ATP5MC1 CLPP UNC93B1 MRPL54 APBA3 TDRD7 FOXK2 FMC1-LUC7L2 CHMP6 MRFAP1L1 PITPNA TOMM7 GPR137 FKBPL PPP1R13L LDLRAP1 DAGLB GADD45GIP1
TFAM DLAT SCML1 SNU13 GPR160 ARPC3 DTD1 ZFAND1 PREB LSM14B SLC35A4 APBB3 PTPRA NUP85 PRRT3 ATG4C RAB14 GSN LARP1 PSMD4 RPS6 WASF2 ENSA EPRS1 TP53RK
KDM3B PPP5D1P CALM3 ICMT MATR3 NELFCD ZNF234 ALDH18A1 RABGEF1 ATP6V0E2 ADNP ZNF687 BAD TTC38 PHKB EMC4 PDCL3 TCF3 ZNF555 ST6GALNAC6 PRPSAP1 RNF114 RPS12 MEX3C CYLD
KANK2 SLC27A4 LSM5 POFUT1 PLAGL2 CTR9 HRCT1 TP53I11 RUSC2 RPL36 RBBP5 SREBF2 PLEKHG2 TUFM GNG7 ITFG1 KTN1 UBE2Q1 NACC1 SLC38A10 PRELID2 GRSF1 GON4L TK1 ATF6
MCC CTNNBL1 ZFAND4 ZNF609 AKT2 SYT7 MDGA1 GPSM2 SEMA4B ZCCHC4 HOOK1 SHFL VPS37C ARHGEF39 SYMPK GRPEL2 FOXA3 SSBP1 NICN1 KIFC3 RGL2 ZER1 TMEM214 COMMD2 NEDD1
SLC60A2 EIF5A TLN1 CREB3 XKR8 HMGN4 LOC730098 RPL37A PCCB TSC1 MRFAP1 GFI1B MTHFSD NCAM2 NUF2 PARP2 TMEM161A PEX3 ADAT2 PTPN1 RAB4B PTK2B RPL27 RBM5 MAPK14
DPH5 PDSS2 RAB11B NEMF DEF8 GABARAP ICAM1 PPP2R2A LRRC37A3 AARSD1 ZSCAN25 PDLIM1 GNE DNAJC19 VKORC1 TRIP4 SPOCD1 GCDH NUDT3 ZNHIT6 CDK5RAP1 RIF1 TSACC NCOA6 CCT3
H6PD MTMR14 GEMIN6 MANBAL AKIRIN2 HUS1 PNN SNRPC MATCAP2 ANLN RCC1 DNM2 NCOA5 CRLS1 KCTD2 ATP5PD YEATS2 ZNF606 RNF213 ABRAXAS2 CYB5B ZBTB40 DHX16 FKTN ACOT9
CORO1C INO80C CFAP418 CCNC TBX6 WDR59 HM13 EED DMAC2 HAX1 SLC25A44 SARS2 MRPS12 AURKAIP1 GTF3C3 DPP3 TIGD1 EIF4E2 SEPTIN7 E2F6 ZZEF1 CYB5D2 USP45 TPM2 CNOT11
SPC24 RTKN SYT11 PPP6C COX5A USP42 TMEM41A STRBP FANCG DMAP1 SUOX GRK6 POLDIP3 EEF1AKMT1 RNF187 TADA1 MRPL38 RAB8A MTRNR2L9 LOXL4 NPR2 ZBTB43 ACTL6A RBM12B MARS1
ADAM19 EPC2 KDM1A HIBCH STAT3 HEXB PPIL3 NIF3L1 ADPRHL1 ABCB8 ZNF713 PGPEP1 FAIM MELTF TTYH3 TMEM242 H4C3 FAM161B COQ6 EXD1 CHP1 IL11RA NEK6 RASA4 LZTS3
UBE2F ZNF764 TACO1 TMEM51 MRPL44 CDT1 GABARAPL1 CBX4 BRAT1 VCL CIZ1 SH3GLB2 AMOTL1 FBXL18 SPATA31G1 TTI2 RPP25L BCL9L CLTB TRIM32 ASTN2 MOSPD3 SMN2 SMN1 FLOT1
CERCAM ZNF443 RAB5B TOP1 STARD3NL DPY19L4 TMC6 NCOA7 UTP3 GAMT CAMK1 ARHGEF11 AMZ2 GGCX BCAS1 S1PR4 ATP6V0E1 WIPI2 RPS7 SLC9D1 DCUN1D2 PPP1R9B HIBADH PNPLA6 TIMM10
DSN1 SDAD1 CBX1 PANK3 PPEF1 GLIPR1L2 RASA4B EIF2D DOT1L LAPTM5 ARHGAP9 ATP5MC3 NOM1 FASTKD4 COX16 ERCC1 TPK1 SLX4IP OPA3 POFUT3 DHX15 SLC44A1 DDX18 POLG ASXL1
NDUFAB1 TIMM17A CTDSP1 SCFD1 LMTK3 VPS13B RPL38 TPP2 ASMTL CDK8 WWOX TM9SF4 PPP1R9A FAM168B SNUPN UROS BCCIP NUTM1 NOP10 MBD4 IFT122 CWF19L2 SNX15 ELP3 PKD2L2
MTBP MRPL13 ZNF799 PSMD3 MRPS23 B4GAT1 SLC12A4 ECSIT DOLPP1 HOMEZ STK4 MYNN OGFOD1 CYP2R1 ASF1B RMND1 H4C8 DCPH1 TADA3 ARPC4-TTLL3 ARPC4 GORASP2 VARS1 NIPA1 ATR
ADAMTSL5 ABHD16A RPL35A POLR3E DRC9 ZNF343 ZNF572 RCN1 FEM1A SLC31A1 H2AC12 FKBP15 MED18 RAD52 EFNA4 CDK11B SF3A3 MNT FABP1 GABPB2 EAPP PRUNE1 MTF2 MINDY1 VAT1
KATNIP GTF3C1 MOK PRMT5 TIMM22 DGAT2 CDA SRC RAPGEF1 MTOR PKN3 IL1RAP DCT ABHD3 STXBP3 INTS5 MRI1 INTS10 SEC13 PHLDA2 MRPS17 RBM25 COQ7 PCBD2 ALG10B
USP36 EIF3E PMM1 AP3S2 UQCC1 NOL10 NIPA2 MRPS14 SLC29A2 NSMCE1 SLC35E2B KIF3B TANK RGP1 GBA2 TCP11L1 TBC1D19 FLCN PGC MAD2L1BP SMG5 SEC14L1 SAMD8 RIN3 ARFGEF2
INTS4 TSPAN10 NPLOC4 EIF1AD BANF1 FCHO1 FAM8A1 ASGR1 ARHGEF3 SEC14L4 C16orf95 DYNLRB1 ARAF H1-2 EIF3D WDR70 TMEM184A INTS12 GSTCD RPS10-NUDT3 RPS10 RPL22 GRK1 EHBP1L1 DSTYK
POLG2 FBXO31 C12orf57 CLCF1 ILDR1 PHF12 MOB3A IZUMO4 TMEM259 RNF207 SMARCC2 TGFB1I1 PPP6R3 FAF1 TCEA2 POLR2J3 PABPN1 COMMD6 ALOXE3 ANKRD13C LNPEP TFPT PRPF31 DCAF11 ALKBH3
RIPOR3 AP2S1 RPL37 DCAF7 CCDC59 UPP1 NME1-NME2 NME1 PLEKHM3 GHITM SDR39U1 CIAO3 HSPA6 FAM193B ZNF582 HINT2 ZNF408 ARHGAP1 SBDS ZYX REXO4 LIMS1 LSG1 ZNF579 TRPM6
ZSWIM4 ATE1 QRICH1 DCTN1 PRXL2C TRAPPC14 TBL3 STRN3 AP4S1 ZKSCAN2 PGK1 LMO7 CDK9 USP8 SLC35E2A REXO5 ERI2 ZNF24 HNRNPLL RBIS NDUFB4 COX7A2 ACTA2 UQCR11 RPN2
MROH8 DNAAF3 NFE2L2 LSM12 ZC3H15 BCAR3 NDUFS5 LTA4H CCDC42 ATG4D SEC62 MDM4 MTR LPP SNX8 DDHD2 NICOL1 UBE2I PPAN-P2RY11 PPAN ZSCAN9 SLC66A3 CDK11A RPS19 SNRPE
BANP XPO5 POLH NUMA1 LRTOMT SYNGR2 TEAD1 H4C15 H4C14 RBM12 HEXIM1 CPNE1 ELK3 AJUBA GTF2H2 TPRA1 TMPRSS9 CEP78 TBL1X INAFM2 POLM ERCC6L2 TRIM59 DAGLA RABL3
PCK1 GTF2E1 TSEN54 TBPL1 RRBP1 CASKIN2 RBM45 MRPS15 DPF2 VTA1 NMBR ID1 DPY19L1 MAST3 CDC5L MTRNR2L10 IFT46 H2BC12 ASB6 SSBP2 DPP9 WDR36 POLR1H ARHGEF16 STX18
PDK2 MRPL58 CRTC1 CELSR3 USP17L5 USP17L30 USP17L29 USP17L28 USP17L27 USP17L26 USP17L25 USP17L24 POLR3H EVA1B NOL11 EPOP TRIB3 PFDN4 DECR1 PYDC5 INKA2 IFI16 DDX20 TCERG1 BRWD3
FAABTP MTIF2 YJU2B TIMM23 SNX3 DAZAP1 CDIPT PAFAH2 COPB2 ANXA2 CDAN1 EIF3F DNAH2 PRRG2 NOSIP MDFIC MRPL12 EIF4G2 RARS1 ZNF256 ZBTB45 ROBO3 KPNB1 CDYL NES
C8orf76 EMC8 COX4I1 ZDHHC5 GTF2H2C FAM220A RIN1 PPP1R15A LAMP3 CAPG KDM4B CBY3 SLC39A6 ITFG2 DENR ZNF3 METTL3 CHCT1 MFAP4 RPL10A NLRP1 HMGB1 CCDC71 HEATR1 CLRN2
ATF7IP MEMO1 SCN8A EHD2 MRAS GTF2IRD2B TDP2 ACOT13 COX20 ABT1 YTHDF2 UCHL3 ST6GALNAC4 AIFM1 SRPK2 PTK6 NMRK1 EPB41L5 NRROS MIGA2 CD2BP2 ADAR KDM3A ELL YARS2
VCP INTS8 TRAPPC3 SP1 PRDX1 MYO1C CCDC117 PROCA1 TRAF6 RAG1 GNA13 ARL14EP MAD1L1 DDX59 VPS35L PKIG ITGB3BP EIF1 EFCAB7 PYCR1 NDUFB3 HYCC2 ARSD SNRPB NDUFC2-KCTD14
NDUFC2 TTC21B EIF5A2 COQ3 RALGAPB NBN KLHL20 PPID EPO ABCD3 PRDM11 SLC13A3 ZMPSTE24 LEO1 IFTAP GLTPD2 ELAVL1 RHOF GPER1 TFF3 PUS7L POLR2B NOA1 MAP3K10 LPIN3
